Organism: Homo sapiens
Source: Enrichr library Tissue Protein Expression from ProteomicsDB
Set type: proteins with high abundance in a cell line or tissue by mass spectrometry
Resource: https://www.proteomicsdb.org/

Genes (301):
ABCC11, ABHD4, ABHD5, ACBD6, ACBD7, ACOT11, ADAMTS10, AFF1, AFMID, AGFG2, AJM1, AKT1S1, ALKBH4, ALKBH7, AMACR, AMHR2, AMOTL2, ANKRD36, ANO1, ARHGAP19, ARHGAP39, ARHGEF40, ASAP3, ATAD3C, ATP2B2,
ATP6V1B1, ATP6V1C2, ATP9A, ATR, BCLAF3, BECN1, BHLHA15, BORCS8, BPIFA2, C1orf226, C1orf87, C5orf22, CA6, CAMKK1, CARMIL2, CBFA2T2, CCDC125, CCDC148, CCDC27, CD101, CDC42BPG, CDC42EP5, CEP112, CEP20, CEP41,
CGNL1, CHCT1, CHD1, CLCN6, CLIP3, COL6A6, CREBZF, CRLS1, CST1, CST2, CST5, CWF19L2, DGKB, DGKZ, DMP1, DOP1B, DPYS, DPYSL4, DTNB, DUSP12, EHF, EIF2B4, EIF4EBP1, ELAPOR1, EPHA3,
ERAL1, ESRP1, ESRP2, EXO1, FABP6, FABP7, FAHD2B, FAM13A, FCRL6, FGF3, FGFRL1, FHL5, FIGNL2, FREM3, FRMD8, FURIN, FUT6, GAP43, GARRE1, GFAP, GLYATL2, GNAL, GNG8, GNMT, GOT1L1,
GPR108, HDAC5, HEXIM1, HIVEP3, HOMER2, HOOK2, ID2B, IGSF1, INTS2, IQCB1, IQSEC3, ITFG2, JMJD8, JOSD2, KANK4, KAT8, KCTD14, KDM3A, KDM5A, KIAA1191, KIF17, KIF19, KIF25-AS1, KLK11, KRT23,
KXD1, LIPE, LPO, LRRK1, LRTM3, LSR, LUZP1, LYSMD2, MAGIX, MAP2K7, MAP7, MAP9, MAPT, MARS2, MBP, MCF2, MCRIP2, METTL14, METTL2B, METTL5, MFSD6, MKRN2, MLH3, MOS, MRPL21,
MRPL47, MUC2, MUC7, MYO1G, MYOZ3, MYRIP, N4BP1, NARF, NBPF20, NDUFC1, NECAP1, NEU2, NFIA, NFIC, NFIX, NGRN, NHSL3, NKIRAS2, NLE1, NOA1, NOAZFP, NOL11, NPY, NR2F6, NUPR1,
OFD1, OSM, PAIP2, PAIP2B, PATJ, PBX1, PCNX2, PDF, PGPEP1L, PHAF1, PHC3, PHLDA1, PIAS4, PID1, PIK3C2B, PKP4, PLA2G4B, PLCB1, PLEKHA1, PLEKHJ1, PLIN1, PLP1, PLXNB3, PMS1, PNLIP,
PON3, PPFIBP2, PPM1E, PPM1K, PPM1N, PPP1R1B, PPP1R3D, PPP1R9A, PRB2, PRB3, PRCC, PRRC2A, R3HCC1, RAB11A, RAC3, RAD1, RASGEF1B, RBM22, RBM6, REM2, REPS2, RHPN2, RIMS1, RNF141, RNLS,
ROBO3, RPS6KB2, RRAGD, RYR2, SAMD13, SAT2, SAXO1, SCGB1C1, SEC14L2, SEMA3D, SENP6, SERPINA9, SETMAR, SLC20A2, SLC22A3, SLC35B2, SLC38A10, SLC6A7, SLC9A1, SMOC1, SOWAHD, SP7, SPCS1, SPTBN4, SRCIN1,
STK17B, STX10, STX19, STXBP6, SULT1A2, SULT2B1, SYCE1, SYN1, SYN2, SYNRG, TAF1L, TBC1D22B, TBX20, TCEAL6, TENT5A, TERT, TMCO4, TMEM87B, TPK1, TPPP2, TRAFD1, TRDMT1, TRIAP1, TRIM29, TRPM2,
TRPM5, TSLIG3C, TTLL10, TUT7, TYW5, USP29, VIP, VSIG10L, WASH6P, WIPI1, WNK2, WNT8B, YAF2, YAP1, YJU2, ZBTB25, ZBTB40, ZCWPW2, ZFC3H1, ZNF429, ZNF541, ZNF696, ZNF835, ZNRF2, ZSWIM9,
ZWINT

Gene set: skin
